multiple congenital anomalies-hypotonia-seizures syndrome 3
Xenopus tropicalis, Alliance of Genome Resources disease annotations

A multiple congenital anomalies-hypotonia-seizures syndrome that is characterized by neonatal hypotonia, lack of psychomotor development, seizures, dysmorphic features, and variable congenital anomalies involving the cardiac, urinary, and gastrointestinal systems and that has material basis in homozygous or compound heterozygous mutation in the PIGT gene on chromosome 20q13.

Identifier: DOID:0080140
Synonyms: GLYCOSYLPHOSPHATIDYLINOSITOL BIOSYNTHESIS DEFECT 7; GPIBD7; Light Fixation Seizure Syndrome; MCAHS3; M Syndrome
Parent terms: is a autosomal recessive disease; is a multiple congenital anomalies-hypotonia-seizures syndrome; is a retinitis pigmentosa; is a intellectual disability; is a Glycosylphosphatidylinositol Deficiency; is a Multiple Abnormalities
Evidence codes: IEA electronic annotation

Associated genes (1):
- pigt (phosphatidylinositol glycan anchor biosynthesis class T): implicated via orthology, IEA based on PIGT (Hsa)
